Gene class: Elevated expression in lymphoid tissue (tissue (protein)) (part 3 of 4)
Species: Homo sapiens
Database: Human Protein Atlas

Genes, continued:
- OAS2 (2'-5'-oligoadenylate synthetase 2): (tissue enriched, 17137896.9 Intensity)
- CREBBP: (tissue enhanced, 425279.6 Intensity)
- DCUN1D3: (group enriched, 1121898.7 Intensity)
- TWNK: (tissue enriched, 90352.0 Intensity)
- MAML2: (tissue enriched, 165662.0 Intensity)
- PABPN1L: (tissue enriched, 157552.7 Intensity)
- KAZN: (group enriched, 225488.7 Intensity)
- C11orf58: (group enriched, 10727536.7 Intensity)
- WDR44: (group enriched, 17261750.8 Intensity)
- ICAM1: (group enriched, 49531377.0 Intensity)
- TMEM260: (tissue enriched, 732798.3 Intensity)
- CD72: (tissue enriched, 2539064.1 Intensity)
- CSGALNACT1: (group enriched, 93446.0 Intensity)
- UVSSA: (group enriched, 398081.7 Intensity)
- TMEM126B: (group enriched, 486566.1 Intensity)
- CNOT8: (group enriched, 47162.0 Intensity)
- ARHGAP28: (tissue enriched, 809357.3 Intensity)
- RHBDF2: (group enriched, 1071814.8 Intensity)
- ZNF579: (tissue enhanced, 803751.9 Intensity)
- SNX7: (group enriched, 6104265.6 Intensity)
- MAP7D3 (MAP7 domain containing 3): (group enriched, 548396.9 Intensity)
- CCL21: (tissue enriched, 570833.0 Intensity)
- CCDC134: (group enriched, 1444841.9 Intensity)
- ZC3H12A: (tissue enriched, 256958.7 Intensity)
- SLC35E1: (group enriched, 126146.0 Intensity)
- AMPD3: (group enriched, 14553921.3 Intensity)
- SNX14: (group enriched, 4183271.0 Intensity)
- KIDINS220: (group enriched, 33346.2 Intensity)
- GTF2H4: (tissue enriched, 69559.5 Intensity)
- APBB1IP: (group enriched, 17890364.0 Intensity)
- GPS2: (group enriched, 1233251.4 Intensity)
- RRP7A: (group enriched, 69899.5 Intensity)
- AMOT: (group enriched, 2459739.5 Intensity)
- ISG20L2: (tissue enriched, 7795.4 Intensity)
- CDC5L: (tissue enhanced, 55273941.1 Intensity)
- TMEM35B: (tissue enriched, 766890.5 Intensity)
- RPS6KB1: (tissue enhanced, 1402945.2 Intensity)
- AFF4: (tissue enriched, 130108.1 Intensity)
- PMS2: (group enriched, 157124.9 Intensity)
- MAP2K5: (group enriched, 11109.1 Intensity)
- TYMP: (tissue enhanced, 175841641.8 Intensity)
- WNT11: (tissue enriched, 23818.0 Intensity)
- HIRA: (tissue enriched, 3646451.5 Intensity)
- MED16: (tissue enriched, 2314108.7 Intensity)
- PRODH2: (group enriched, 2436294.4 Intensity)
- PCGF5: (tissue enriched, 1808.9 Intensity)
- ABCC9: (tissue enriched, 160191.8 Intensity)
- GYPA: (group enriched, 131322.0 Intensity)
- RPS27A (ribosomal protein S27a): (tissue enriched, 17709.4 Intensity)
- PTPN6 (protein tyrosine phosphatase non-receptor type 6): (group enriched, 390835598.6 Intensity)
- ZFPM1: (tissue enriched, 2237.7 Intensity)
- PDLIM2: (group enriched, 122512347.8 Intensity)
- NEK8: (tissue enriched, 4590.2 Intensity)
- MIIP (migration and invasion inhibitory protein): (tissue enriched, 32085.3 Intensity)
- CACTIN: (tissue enriched, 269242.3 Intensity)
- TRAV12-2 (T cell receptor alpha variable 12-2): (tissue enriched, 33764.4 Intensity)
- RPF1: (group enriched, 719699.1 Intensity)
- DTWD2: (tissue enriched, 188583.1 Intensity)
- SAV1: (group enriched, 43843.5 Intensity)
- SMUG1: (group enriched, 121342.8 Intensity)
- SRGN: (group enriched, 18293761.3 Intensity)
- NEK6: (tissue enriched, 2625463.7 Intensity)
- STAP1: (tissue enriched, 5768924.6 Intensity)
- SAMSN1: (group enriched, 393909.8 Intensity)
- CLIC2: (tissue enhanced, 30846383.4 Intensity)
- SNX32: (tissue enhanced, 1437521.4 Intensity)
- CEP135: (group enriched, 1243618.5 Intensity)
- AIF1L: (group enriched, 189783733.6 Intensity)
- SPICE1: (tissue enriched, 120641.8 Intensity)
- TASP1: (group enriched, 515259.7 Intensity)
- CYBA: (group enriched, 14527210.8 Intensity)
- ST3GAL2: (tissue enriched, 11571.0 Intensity)
- ALKBH4: (tissue enhanced, 1665482.1 Intensity)
- DUS1L: (group enriched, 5332.9 Intensity)
- CCR1: (group enriched, 59941.1 Intensity)
- LY75 (lymphocyte antigen 75): (group enriched, 13903465.8 Intensity)
- LRRC8C: (group enriched, 2120656.4 Intensity)
- ZNF358: (tissue enriched, 1798351.5 Intensity)
- CLN6: (group enriched, 460939.7 Intensity)
- HERC3 (HECT and RLD domain containing E3 ubiquitin protein ligase 3): (tissue enriched, 4673.8 Intensity)
- SNRNP35: (tissue enhanced, 18362.0 Intensity)
- TACC3 (transforming acidic coiled-coil containing protein 3): (group enriched, 135675.4 Intensity)
- DOCK8: (tissue enhanced, 32390618.7 Intensity)
- RIOX2: (tissue enhanced, 2749411.4 Intensity)
- REXO4: (tissue enriched, 105719.9 Intensity)
- SAMHD1: (tissue enhanced, 251245175.0 Intensity)
- RCAN3: (tissue enriched, 9137.7 Intensity)
- ZNF397: (tissue enriched, 60755.2 Intensity)
- GIMAP2: (tissue enriched, 208513.7 Intensity)
- ZNF687 (zinc finger protein 687): (tissue enriched, 2824895.7 Intensity)
- TAPBPL: (tissue enhanced, 5518374.0 Intensity)
- SIGLEC6: (tissue enriched, 12689.9 Intensity)
- LLPH: (tissue enhanced, 421944.7 Intensity)
- CAD: (tissue enhanced, 66877434.6 Intensity)
- ZBP1: (tissue enriched, 804008.5 Intensity)
- POLD4: (tissue enriched, 119264.6 Intensity)
- KCNA3: (group enriched, 2408041.1 Intensity)
- NR1I3: (group enriched, 762982.7 Intensity)
- PIP4K2A: (tissue enhanced, 29583581.1 Intensity)
- RNPS1 (RNA binding protein with serine rich domain 1): (tissue enhanced, 16263912.4 Intensity)
- STRADA: (group enriched, 2319969.8 Intensity)
- ADAM8: (tissue enriched, 4527.5 Intensity)
- GIMAP6: (group enriched, 1936029.3 Intensity)
- TARS3: (group enriched, 5142862.1 Intensity)
- ZCCHC9: (tissue enriched, 1368307.5 Intensity)
- SP140: (tissue enriched, 1265476.3 Intensity)
- TFB1M: (tissue enhanced, 525979.1 Intensity)
- POLA2: (group enriched, 705691.3 Intensity)
- CCDC59 (coiled-coil domain containing 59): (tissue enriched, 378521.5 Intensity)
- KCNAB2: (tissue enhanced, 13647084.9 Intensity)
- WDR83: (group enriched, 670249.6 Intensity)
- WAPL: (group enriched, 772771.0 Intensity)
- HLA-DMA: (group enriched, 2409401.5 Intensity)
- ADRA2A: (group enriched, 1469157.5 Intensity)
- ETNK1: (group enriched, 373209.3 Intensity)
- CPSF6: (tissue enhanced, 41146921.6 Intensity)
- SLC46A1: (tissue enriched, 52441.6 Intensity)
- OSGEPL1: (tissue enriched, 682090.8 Intensity)
- VHL: (group enriched, 61608.5 Intensity)
- SEMA4C: (group enriched, 28356.4 Intensity)
- PSTPIP2: (tissue enriched, 11047843.8 Intensity)
- SGPP1: (group enriched, 87682018.9 Intensity)
- CD79B: (tissue enriched, 4840659.0 Intensity)
- BRI3: (tissue enriched, 369226.5 Intensity)
- STAT1: (tissue enhanced, 276719535.0 Intensity)
- NAAA: (tissue enhanced, 104540442.4 Intensity)
- CDK19: (tissue enriched, 147683.1 Intensity)
- RELB: (group enriched, 1822509.6 Intensity)
- ASTE1: (group enriched, 636030.4 Intensity)
- GPN3: (tissue enriched, 1288.5 Intensity)
- ZNF629: (group enriched, 4557.9 Intensity)
- MRPS30: (tissue enhanced, 3583217.6 Intensity)
- HS2ST1: (tissue enhanced, 2444940.5 Intensity)
- NKX2-3: (tissue enriched, 473048.3 Intensity)
- HLA-DQA1: (tissue enhanced, 10586795.5 Intensity)
- DACT2: (tissue enriched, 40418.5 Intensity)
- TRBV7-2: (tissue enriched, 183046.6 Intensity)
- RAPGEF3: (tissue enriched, 4318804.8 Intensity)
- XPA: (tissue enriched, 6194.5 Intensity)
- FBXL3: (tissue enriched, 106114.4 Intensity)
- REM2: (tissue enriched, 93392.1 Intensity)
- LRRC75A: (group enriched, 309572.1 Intensity)
- EMG1: (group enriched, 1658917.7 Intensity)
- AIF1: (group enriched, 89503396.7 Intensity)
- ADGRG2: (group enriched, 147598.4 Intensity)
- OAS1: (group enriched, 1948686.2 Intensity)
- CD74: (tissue enhanced, 91191182.8 Intensity)
- ZNF672: (tissue enriched, 406573.2 Intensity)
- CDX2 (caudal type homeobox 2): (tissue enriched, 13209.1 Intensity)
- TAP1: (tissue enhanced, 13634105.4 Intensity)
- DENND3: (group enriched, 11209898.1 Intensity)
- RPP38: (group enriched, 77658.7 Intensity)
- TCF4: (group enriched, 811557.8 Intensity)
- AIM2: (tissue enriched, 53380.7 Intensity)
- SLC46A3: (group enriched, 815335.0 Intensity)
- P2RY11: (tissue enriched, 14346.1 Intensity)
- TMEM128: (tissue enhanced, 312783.7 Intensity)
- RAC2: (group enriched, 116697770.0 Intensity)
- OSBPL10: (group enriched, 4777602.6 Intensity)
- DDX60: (tissue enhanced, 17240445.8 Intensity)
- TCAIM: (tissue enriched, 259986.4 Intensity)
- SURF6: (group enriched, 1609881.6 Intensity)
- NAA40: (group enriched, 616832.5 Intensity)
- FCHSD1: (tissue enriched, 9471778.4 Intensity)
- NF2: (tissue enhanced, 2824368.3 Intensity)
- NSL1: (tissue enriched, 1655406.4 Intensity)
- SIRT1: (group enriched, 39934.8 Intensity)
- MYSM1: (tissue enriched, 110632.3 Intensity)
- SMARCAL1: (tissue enriched, 369334.9 Intensity)
- ZRANB1: (tissue enriched, 396969.4 Intensity)
- RECQL5: (tissue enriched, 15661831.4 Intensity)
- NFATC2IP: (group enriched, 1178976.0 Intensity)
- PIGU: (tissue enriched, 972437.1 Intensity)
- C16orf86: (group enriched, 10842.9 Intensity)
- TRIM75: (tissue enriched, 3850.7 Intensity)
- RNLS (renalase, FAD dependent amine oxidase): (group enriched, 309944.2 Intensity)
- DNAAF2: (group enriched, 2344122.3 Intensity)
- ALKBH3: (group enriched, 15482.8 Intensity)
- ARHGAP15: (group enriched, 7491855.3 Intensity)
- ARHGAP25: (group enriched, 48602239.1 Intensity)
- AHI1: (tissue enriched, 1191456.3 Intensity)
- IGFBP3: (group enriched, 1903785.9 Intensity)
- NCOA5: (tissue enhanced, 9352712.4 Intensity)
- UHRF2: (group enriched, 717500.0 Intensity)
- SLC25A35: (tissue enhanced, 66188.6 Intensity)
- APBB2: (group enriched, 669364.0 Intensity)
- ZMYND11: (group enriched, 61016.7 Intensity)
- TMPPE: (group enriched, 442005.6 Intensity)
- TSR3: (tissue enriched, 21996.6 Intensity)
- YLPM1: (tissue enhanced, 8588757.4 Intensity)
- ARID1A: (group enriched, 5616235.0 Intensity)
- PCSK6: (tissue enriched, 569171.0 Intensity)
- GAREM2: (group enriched, 50963.0 Intensity)
- STK10: (group enriched, 30643139.3 Intensity)
- INTS11 (integrator complex subunit 11): (tissue enhanced, 3084995.5 Intensity)
- DPH6: (tissue enhanced, 369674.4 Intensity)
- PPP2R3C: (tissue enriched, 70549.4 Intensity)
- INTS1 (integrator complex subunit 1): (tissue enhanced, 6518282.5 Intensity)
- ZNF865 (zinc finger protein 865): (tissue enriched, 57853.2 Intensity)
- MED4: (tissue enriched, 8224014.7 Intensity)
- MYCT1: (tissue enriched, 1512598.3 Intensity)
- LONRF3: (tissue enriched, 665040.2 Intensity)
- GIMAP5: (tissue enhanced, 10985467.6 Intensity)
- RBMS1: (group enriched, 4187104.4 Intensity)
- DCLRE1C: (tissue enriched, 4693.7 Intensity)
- RIC1: (group enriched, 202013.9 Intensity)
- SIGLEC11: (group enriched, 220910.2 Intensity)
- CD19: (tissue enriched, 2075914.7 Intensity)
- PAN2: (group enriched, 207320.8 Intensity)
- PLEKHO2: (tissue enriched, 39437930.6 Intensity)
- CYTH3: (group enriched, 1783060.9 Intensity)
- ERGIC2: (group enriched, 18567394.3 Intensity)
- SIRT7: (tissue enriched, 9722.1 Intensity)
- SLA: (tissue enriched, 63512.2 Intensity)
- FCAR (Fc alpha receptor): (group enriched, 645030050.8 Intensity)
- ULK1: (group enriched, 840223.9 Intensity)
- KRT73: (group enriched, 109627.1 Intensity)
- IRGC: (tissue enriched, 2057476.9 Intensity)
- VAV1: (tissue enriched, 26070894.4 Intensity)
- FAM78A: (tissue enriched, 1026820.8 Intensity)
- TMEM131L: (group enriched, 16447.3 Intensity)
- TNFSF11: (tissue enriched, 479024.9 Intensity)
- PCLO: (group enriched, 19450297.7 Intensity)
- CDAN1: (group enriched, 66794.4 Intensity)
- PIK3IP1: (tissue enriched, 7156609.2 Intensity)
- FOXK1: (tissue enhanced, 8075197.3 Intensity)
- NFKBIA: (group enriched, 12357309.7 Intensity)
- PECAM1: (group enriched, 42656235.7 Intensity)
- P2RY8: (tissue enriched, 3689698.0 Intensity)
- H2BC26: (group enriched, 745424.9 Intensity)
- R3HCC1L (R3H domain and coiled-coil containing 1 like): (group enriched, 784780.5 Intensity)
- ARAP2: (group enriched, 373587.3 Intensity)
- TIFAB: (tissue enriched, 1589021.9 Intensity)
- LILRB2: (group enriched, 619662.2 Intensity)
- PRKCQ: (group enriched, 109010.5 Intensity)
- LIPA: (tissue enriched, 26983393.7 Intensity)
- PWWP3A: (tissue enriched, 8624.2 Intensity)
- FCRL5: (group enriched, 231716.9 Intensity)
- RRP8: (tissue enhanced, 823416.6 Intensity)
- AMBRA1: (tissue enriched, 83399.3 Intensity)
- CPSF4: (tissue enhanced, 202164.4 Intensity)
- RGS6: (group enriched, 10538575.9 Intensity)
- RAPGEF5: (group enriched, 83238.8 Intensity)
- RBM45: (tissue enriched, 2248237.1 Intensity)
- PRR12: (tissue enriched, 160306.2 Intensity)
- CRACD: (group enriched, 1508224.6 Intensity)
- CHADL: (tissue enhanced, 9220959.3 Intensity)
- PDRG1: (tissue enriched, 3091773.7 Intensity)
- RNF168: (tissue enriched, 17306.5 Intensity)
- POC5: (group enriched, 3081663.3 Intensity)
- TCERG1: (tissue enhanced, 23540009.7 Intensity)
- TELO2 (telomere maintenance 2): (tissue enhanced, 358370.9 Intensity)
- PIK3CD: (group enriched, 27970163.7 Intensity)
- MAX: (tissue enhanced, 21362910.3 Intensity)
- VPS37B: (tissue enhanced, 6084576.0 Intensity)
- GIMAP1: (tissue enhanced, 24857365.3 Intensity)
- SLC40A1 (solute carrier family 40 member 1): (group enriched, 452520.6 Intensity)
- LIN9: (group enriched, 4450.9 Intensity)
- MBOAT2: (group enriched, 1365394.0 Intensity)
- PHF1: (group enriched, 1737531.7 Intensity)
- PPP1R18: (tissue enriched, 38623445.0 Intensity)
- RNF213: (tissue enriched, 115147504.2 Intensity)
- DDX10: (group enriched, 392387.9 Intensity)
- NAA80: (group enriched, 317275.3 Intensity)
- GTF2H3: (tissue enriched, 1999366.9 Intensity)
- EXD3: (tissue enriched, 1042.0 Intensity)
- LAT2: (group enriched, 1745217.9 Intensity)
- LIFR: (tissue enriched, 357072.8 Intensity)
- TXNIP: (group enriched, 402139.7 Intensity)
- TRPC3: (tissue enriched, 855097.0 Intensity)
- FERMT3: (group enriched, 302252515.8 Intensity)
- CLDND1: (tissue enriched, 25154895.1 Intensity)
- S1PR1: (group enriched, 248936.2 Intensity)
- RFTN2: (group enriched, 857805.7 Intensity)
- ANKRD54: (group enriched, 9841639.2 Intensity)
- DGKA (diacylglycerol kinase alpha): (tissue enriched, 59202567.6 Intensity)
- ILRUN: (tissue enriched, 1308925.4 Intensity)
- PHF8 (PHD finger protein 8): (group enriched, 569687.8 Intensity)
- RASA4: (group enriched, 21205688.0 Intensity)
- APOBEC3C: (tissue enhanced, 1023629.1 Intensity)
- FAM168A: (tissue enhanced, 2916753.5 Intensity)
- INSM2: (tissue enriched, 16526.9 Intensity)
- POLR3GL: (tissue enriched, 36529.3 Intensity)
- FCER2: (tissue enriched, 5047522.4 Intensity)
- ACP6: (tissue enhanced, 6258229.3 Intensity)
- UIMC1: (group enriched, 516664.3 Intensity)
- ERG (ETS transcription factor ERG): (group enriched, 1167886.5 Intensity)
- STAT4: (group enriched, 1306520.9 Intensity)
- PTPN7: (tissue enriched, 3065023.0 Intensity)
- ANO9 (anoctamin 9): (group enriched, 2746773.4 Intensity)
- ZNF217: (tissue enriched, 3460.3 Intensity)
- LAX1: (tissue enriched, 1419050.3 Intensity)
- CAMLG: (group enriched, 2045566.6 Intensity)
- HSH2D: (group enriched, 504243.9 Intensity)
- MPIG6B: (tissue enriched, 96784.8 Intensity)
- ETV3: (tissue enriched, 5212.9 Intensity)
- IL18R1: (group enriched, 143805.9 Intensity)
- HAUS8: (tissue enriched, 386368.8 Intensity)
- CCDC127: (group enriched, 2710932.6 Intensity)
- SAP30: (tissue enriched, 5549.8 Intensity)
- KCNJ16 (potassium inwardly rectifying channel subfamily J member 16): (group enriched, 217298.5 Intensity)
- SKAP1: (group enriched, 5283955.5 Intensity)
- RGS19 (regulator of G protein signaling 19): (group enriched, 14972194.8 Intensity)
- PIK3R2: (tissue enhanced, 2277271.6 Intensity)
- STOML1: (group enriched, 20802.3 Intensity)
- BANK1: (group enriched, 8010588.2 Intensity)
- TMEM176B: (group enriched, 824357.3 Intensity)
- ARHGAP30: (tissue enriched, 24944159.8 Intensity)
- GMIP: (group enriched, 13682145.8 Intensity)
- CD180: (group enriched, 1835461.3 Intensity)
- DTX3L: (tissue enhanced, 3290235.8 Intensity)
- H1-5: (group enriched, 343063521.2 Intensity)
- HLA-DRA: (group enriched, 123043087.1 Intensity)
- CDC34: (tissue enhanced, 8666789.6 Intensity)
- SENP7: (tissue enriched, 114331.9 Intensity)
- FAM107B (family with sequence similarity 107 member B): (tissue enhanced, 24012168.2 Intensity)
- AATF: (tissue enriched, 26925465.8 Intensity)
- ZFAND1: (group enriched, 570442.2 Intensity)
- CD1C: (tissue enriched, 779401.3 Intensity)
- FLI1: (group enriched, 2623516.4 Intensity)
- PEX1: (group enriched, 2308627.6 Intensity)
- GIMAP4: (tissue enhanced, 48409577.3 Intensity)
- TSEN15: (group enriched, 45932.6 Intensity)
- GBP5: (group enriched, 9331051.7 Intensity)
- CD2: (tissue enriched, 7234119.0 Intensity)
- ZC3H4: (group enriched, 3967261.0 Intensity)
- RUNX1: (group enriched, 3104012.5 Intensity)
- TSEN54: (tissue enriched, 29473.9 Intensity)
- TNK2: (group enriched, 25931.5 Intensity)
- PNMA3: (tissue enriched, 9009.5 Intensity)
- ATF7IP: (tissue enhanced, 66623.6 Intensity)
- TAP2 (transporter 2, ATP binding cassette subfamily B member): (tissue enhanced, 18766411.3 Intensity)
- EEIG1: (tissue enriched, 4424991.0 Intensity)
- PIGG (phosphatidylinositol glycan anchor biosynthesis class G (EMM blood group)): (group enriched, 121225.4 Intensity)
- TEFM: (tissue enhanced, 196337.5 Intensity)
- TMIGD2: (tissue enriched, 3948.4 Intensity)
- MEF2C: (group enriched, 257750.6 Intensity)
- CARD6: (group enriched, 88106.4 Intensity)
- MRPL14: (tissue enhanced, 3042073.9 Intensity)
- FBXL4: (group enriched, 17310.1 Intensity)
- IFIH1: (tissue enriched, 7361548.7 Intensity)
- CD53: (group enriched, 3698588.6 Intensity)
- MEOX1: (tissue enriched, 79192.7 Intensity)
- ZNF407: (tissue enriched, 96890.8 Intensity)
- ZZZ3: (tissue enriched, 4936.9 Intensity)
- MSL1: (tissue enriched, 387544.7 Intensity)
- RBM44: (tissue enriched, 50075.8 Intensity)
- KANSL2: (tissue enriched, 3666.4 Intensity)
- EXOC3L1 (exocyst complex component 3 like 1): (tissue enriched, 96136.0 Intensity)
- FNIP1: (group enriched, 14476.1 Intensity)
- TMEM223: (tissue enriched, 291139.3 Intensity)
- PRMT6: (group enriched, 3777318.3 Intensity)
- ICAM2: (group enriched, 5452957.8 Intensity)
- FGD5: (group enriched, 2658823.9 Intensity)
- USP3: (group enriched, 7305006.1 Intensity)
- ORAI3: (tissue enriched, 74609.0 Intensity)
- RFFL: (tissue enriched, 13079.9 Intensity)
- FIG4: (group enriched, 3327693.1 Intensity)
- ALPK1: (tissue enriched, 1673.6 Intensity)
- TRIM32: (group enriched, 8482348.5 Intensity)
- CCM2 (CCM2 scaffold protein): (tissue enhanced, 2005644.3 Intensity)
- MYO15A: (tissue enriched, 78954.0 Intensity)
- KAT2A: (tissue enriched, 332329.6 Intensity)
- EHMT1: (group enriched, 828008.6 Intensity)
- YTHDF3: (tissue enhanced, 18164201.8 Intensity)
- SLC18B1: (tissue enriched, 501651.2 Intensity)
- ZNF318: (tissue enriched, 326147.6 Intensity)
- DACH1 (dachshund family transcription factor 1): (group enriched, 1458611.5 Intensity)
- NEIL2: (group enriched, 931403.1 Intensity)
- TCAF2: (group enriched, 1261485.8 Intensity)
- TAF9: (group enriched, 2832233.9 Intensity)
- ZNF316: (tissue enriched, 49427.2 Intensity)
- CNOT4: (tissue enhanced, 1327642.8 Intensity)
- TTC9: (group enriched, 1749742.7 Intensity)
- CIP2A: (group enriched, 35468575.7 Intensity)
- EPHA1 (EPH receptor A1): (tissue enriched, 2709.1 Intensity)
- CHRNB1: (tissue enriched, 91180.7 Intensity)
- TCF7: (tissue enriched, 370605.3 Intensity)
- MTF2: (tissue enriched, 1542.4 Intensity)
- PIKFYVE (phosphoinositide kinase, FYVE-type zinc finger containing): (group enriched, 1798916.9 Intensity)
- CEP131: (group enriched, 394319.2 Intensity)
- CMTM6 (CKLF like MARVEL transmembrane domain containing 6): (group enriched, 1263049.0 Intensity)
- STK11: (group enriched, 210846.2 Intensity)
- NPR3: (tissue enhanced, 774828.4 Intensity)
- HACD2: (tissue enriched, 5347443.6 Intensity)
- PTPRCAP: (tissue enriched, 13656156.5 Intensity)
- FIZ1: (tissue enriched, 159194.1 Intensity)
- NUP210: (tissue enhanced, 41549491.3 Intensity)
- STARD3NL: (group enriched, 879865.0 Intensity)
- TAF2: (tissue enriched, 659482.6 Intensity)
- FOXK2: (group enriched, 7892.7 Intensity)
- DERL2: (tissue enriched, 402921.6 Intensity)
- CNST: (group enriched, 10346.7 Intensity)
- SMG5 (SMG5 nonsense mediated mRNA decay factor): (tissue enhanced, 362232.1 Intensity)
- RASSF5: (tissue enriched, 2976298.6 Intensity)
- BRD9: (group enriched, 254698.9 Intensity)
- WDR33: (group enriched, 1839398.2 Intensity)
- ITGAL (integrin subunit alpha L): (tissue enriched, 138111528.8 Intensity)
- SSH2: (group enriched, 1755814.7 Intensity)
- CARD9: (group enriched, 1282977.3 Intensity)
- PDGFC: (group enriched, 97900.5 Intensity)
- THBD: (group enriched, 813854.8 Intensity)
- VANGL1: (group enriched, 1435549.2 Intensity)
- PLA2G4C: (group enriched, 109803.9 Intensity)
- CARNS1: (group enriched, 10158614.9 Intensity)
- DCAF5: (group enriched, 6866888.4 Intensity)
- MED25: (tissue enriched, 146844.3 Intensity)
- FOXN3: (tissue enriched, 77445.2 Intensity)
- TEK: (group enriched, 64758.3 Intensity)
- SECISBP2L: (tissue enhanced, 2422730.2 Intensity)
- SPATA13: (group enriched, 676818.2 Intensity)
- ADAMTS4: (tissue enriched, 297446.8 Intensity)
- N4BP2L2 (NEDD4 binding protein 2 like 2): (group enriched, 6566494.7 Intensity)
- KIF16B: (tissue enriched, 710537.6 Intensity)
- AGAP2 (ArfGAP with GTPase domain, ankyrin repeat and PH domain 2): (group enriched, 20617198.4 Intensity)
- FBXO21: (group enriched, 4211881.9 Intensity)
- MAZ (MYC associated zinc finger protein): (group enriched, 1397669.7 Intensity)
- KDM2A: (tissue enriched, 3124417.1 Intensity)
- STAMBPL1: (group enriched, 2157473.3 Intensity)
- RXRB: (group enriched, 489293.0 Intensity)
- GSAP: (group enriched, 93936.3 Intensity)
- TTI2: (tissue enriched, 675332.6 Intensity)
- TMEM209: (tissue enriched, 5735194.8 Intensity)
- PLEKHA4 (pleckstrin homology domain containing A4): (tissue enriched, 211182.8 Intensity)
- SETD2: (group enriched, 861569.4 Intensity)
- TLR8: (tissue enriched, 4508507.7 Intensity)
- SECISBP2: (tissue enriched, 2095.5 Intensity)
- ARID4A (AT-rich interaction domain 4A): (tissue enriched, 721539.8 Intensity)
- TOR2A (torsin family 2 member A): (tissue enhanced, 1165208.4 Intensity)
- C1orf35: (group enriched, 1683581.3 Intensity)
- CASP2: (group enriched, 607135.7 Intensity)
- PTPRB: (group enriched, 279283.1 Intensity)
- PRMT2: (tissue enhanced, 14401456.5 Intensity)
- LEMD3: (group enriched, 924085.4 Intensity)
- BLNK: (tissue enriched, 3414268.5 Intensity)
- CD1E: (tissue enriched, 360918.1 Intensity)
- DCP1B: (tissue enhanced, 784008.2 Intensity)
- DDX52: (group enriched, 1605996.9 Intensity)
- IGFLR1: (tissue enriched, 98774.2 Intensity)
- NEIL1: (tissue enriched, 8133.2 Intensity)
- GNAS (GNAS complex locus): (tissue enriched, 17712.4 Intensity)
- HEG1: (group enriched, 153403.4 Intensity)
- IGHE: (group enriched, 441286.9 Intensity)
- PYHIN1: (tissue enriched, 414346.0 Intensity)
- AP2A2: (group enriched, 60201893.2 Intensity)
- OTULINL: (group enriched, 1013841.0 Intensity)
- IBTK: (group enriched, 229920.9 Intensity)
- NOS3: (tissue enhanced, 451475.7 Intensity)
- ZDHHC3 (zDHHC palmitoyltransferase 3): (group enriched, 44593.3 Intensity)
- SLC25A40: (group enriched, 152619.7 Intensity)
- TM6SF1: (group enriched, 1244077.6 Intensity)
- ANAPC10: (group enriched, 249603.2 Intensity)
- VPREB3: (tissue enriched, 5445.3 Intensity)
- CRTC3: (group enriched, 338520.7 Intensity)
- SCML2: (tissue enriched, 2391.4 Intensity)
- VWDE: (tissue enriched, 1050548.9 Intensity)
- APOBR: (group enriched, 24032817.9 Intensity)
- DDX59: (group enriched, 501771.8 Intensity)
- CSRP2: (group enriched, 9898786.9 Intensity)
- CNOT1: (tissue enhanced, 91517482.2 Intensity)
- RPS19BP1: (group enriched, 47991.3 Intensity)
- USP6NL (USP6 N-terminal like): (group enriched, 626393.8 Intensity)
- PAM16: (group enriched, 16252720.1 Intensity)
- NPM2: (tissue enhanced, 1731167.0 Intensity)
- TERF1: (tissue enriched, 1069794.1 Intensity)
- SMC5: (group enriched, 628809.8 Intensity)
- PEX6 (peroxisomal biogenesis factor 6): (tissue enriched, 3681861.0 Intensity)
- CMTM5: (group enriched, 485129.1 Intensity)
- MOB3A: (tissue enhanced, 3227723.3 Intensity)
- TBL1XR1: (tissue enhanced, 21507112.7 Intensity)
- TRIO: (group enriched, 3463722.1 Intensity)
- TBC1D10C: (tissue enhanced, 10552407.0 Intensity)
- DOK1 (docking protein 1): (group enriched, 1496371.1 Intensity)
- CLNK: (tissue enriched, 161225.4 Intensity)
- PPP1R16B: (group enriched, 2519610.4 Intensity)
- HCK: (group enriched, 18976408.7 Intensity)
- IRF5: (tissue enriched, 1005130.6 Intensity)
- TRAV29DV5: (tissue enriched, 207978.9 Intensity)
- EHMT2 (euchromatic histone lysine methyltransferase 2): (tissue enhanced, 3117349.4 Intensity)
- HERC5: (group enriched, 527224.8 Intensity)
- RAD54L2: (tissue enriched, 44053.9 Intensity)
- MRTO4: (group enriched, 4333934.1 Intensity)
- BCL7A: (group enriched, 94956.4 Intensity)
- DUS3L (dihydrouridine synthase 3 like): (tissue enriched, 4106473.6 Intensity)
- GIGYF1: (tissue enhanced, 19579713.5 Intensity)
- LILRA1: (group enriched, 2828206.1 Intensity)
- JUNB: (tissue enriched, 106758.0 Intensity)
- INO80B: (tissue enriched, 595381.0 Intensity)
- ZNF639: (tissue enriched, 6759.7 Intensity)
- UPP1: (group enriched, 2263714.9 Intensity)
- VAMP4 (vesicle associated membrane protein 4): (tissue enhanced, 1842533.4 Intensity)
- RAB27B: (tissue enhanced, 19108964.0 Intensity)
- GMFG: (group enriched, 251161564.6 Intensity)
- STK26: (tissue enhanced, 17538517.8 Intensity)
- FKBP15: (tissue enhanced, 23612847.2 Intensity)
- EEIG2: (group enriched, 290189.8 Intensity)
- PIK3CG: (group enriched, 1880533.2 Intensity)
- DRGX: (group enriched, 3131231.7 Intensity)
- FRMD4B: (tissue enriched, 159898.7 Intensity)
- RGP1: (tissue enriched, 59246.5 Intensity)
- URB2: (group enriched, 4713945.8 Intensity)
- LYAR: (tissue enhanced, 4179093.5 Intensity)
- FBXL8: (tissue enhanced, 2145243.7 Intensity)
- TMUB2 (transmembrane and ubiquitin like domain containing 2): (tissue enriched, 254348.0 Intensity)
- SAMD4B: (group enriched, 1821496.5 Intensity)
- RPA1: (tissue enhanced, 204767571.6 Intensity)
- NAA11: (tissue enriched, 3863.7 Intensity)
- LILRB5: (group enriched, 2406591.0 Intensity)
- PRPF4: (tissue enhanced, 12432771.6 Intensity)
- C2CD2: (group enriched, 3159169.3 Intensity)
- SH3BP1: (group enriched, 10207803.8 Intensity)
- FASTKD2: (group enriched, 4702541.9 Intensity)
- PUS7: (tissue enhanced, 6520514.9 Intensity)
- UXS1: (group enriched, 262175.8 Intensity)
- TBC1D22B: (group enriched, 207597.4 Intensity)
- ZNF630: (tissue enriched, 8110.5 Intensity)
- DFFB: (tissue enhanced, 360768.3 Intensity)
- CSK: (tissue enriched, 87284336.6 Intensity)
- ILKAP: (tissue enhanced, 17504020.1 Intensity)
- NDST2: (tissue enriched, 99944.7 Intensity)
- LY9: (tissue enriched, 154396.0 Intensity)
- CD200R1: (group enriched, 520667.5 Intensity)
- RPL22L1: (group enriched, 642736.6 Intensity)
- HLA-DRB5: (tissue enhanced, 20689083.3 Intensity)
- PLEKHF1: (group enriched, 5283469.9 Intensity)
- ERCC3: (group enriched, 237617.1 Intensity)
- POLM: (tissue enriched, 128104.8 Intensity)
- TSC1 (TSC complex subunit 1): (tissue enhanced, 2368707.4 Intensity)
- CARD11: (tissue enriched, 8095741.1 Intensity)
- HPS4: (group enriched, 1777458.8 Intensity)
- PUS7L: (tissue enriched, 5061.7 Intensity)
- PRRC2B: (group enriched, 633008.2 Intensity)
- C19orf38: (tissue enriched, 892578.3 Intensity)
- ALG10: (tissue enriched, 243534.3 Intensity)
- IRF4: (group enriched, 3177192.3 Intensity)
- KLRB1: (tissue enriched, 364073.5 Intensity)
- NKX2-5: (tissue enriched, 307758.8 Intensity)
- HLA-DPA1: (group enriched, 17994563.3 Intensity)
- METTL1: (tissue enriched, 552350.7 Intensity)
- SP1: (group enriched, 85453.2 Intensity)
- ITK: (tissue enriched, 2721900.2 Intensity)
- SLX9: (tissue enriched, 464773.2 Intensity)
- C19orf53: (group enriched, 1241492.4 Intensity)
- FAR1: (group enriched, 1988582.7 Intensity)
- IRAK3: (group enriched, 1883100.5 Intensity)
- NFYA: (group enriched, 645366.6 Intensity)
- VCPKMT: (group enriched, 1120221.1 Intensity)
- SLC2A6: (group enriched, 316808.0 Intensity)
- SHKBP1: (tissue enriched, 1836989.3 Intensity)
- ZNF524: (group enriched, 185390.1 Intensity)
- RAB32: (group enriched, 14944520.1 Intensity)
- TRAT1: (tissue enriched, 1130107.2 Intensity)
- HDAC9: (tissue enriched, 23059.6 Intensity)
- OTUD1: (group enriched, 14700.8 Intensity)
- KLHL18: (tissue enriched, 3814906.4 Intensity)
- FBL: (tissue enhanced, 256643793.7 Intensity)
- ENTPD4: (group enriched, 494260.9 Intensity)
- SLC37A2: (group enriched, 807682.2 Intensity)
- TP53I11: (group enriched, 2777303.9 Intensity)
- WDR91: (tissue enhanced, 21892220.4 Intensity)
- TCL1A: (group enriched, 8986659.1 Intensity)
- PNO1: (group enriched, 1180781.4 Intensity)
- YEATS4: (group enriched, 1189139.4 Intensity)
- NVL: (tissue enhanced, 436709.9 Intensity)
- CDC73: (tissue enhanced, 5913121.3 Intensity)
- CALHM6: (tissue enriched, 23336.8 Intensity)
- DDX41: (group enriched, 6580253.7 Intensity)
- TREML1: (group enriched, 29713309.2 Intensity)
- PUM3: (group enriched, 1024344.5 Intensity)
